B.ar
Caenorhabditis elegans, Alliance of Genome Resources curated wild-type expression

post-embryonic cell of pedigree B.ar

Identifier: WBbt:0007059
Parent terms: is a post-embryonic cell

Genes expressed here (2):
- lin-17 (Frizzled-4): (Nematoda Life Stage, in situ reporter) PMID:8804313
- lin-29 (C2H2-type domain-containing protein;Zinc finger transcription factor lin-29): (Nematoda Life Stage, immunohistochemistry) PMID:9986728
